Organism: Homo sapiens
Source: DisGeNET, all sources
Class: Finding

Score 0.1 to 0.3 (7):
- ATP7A (ATPase copper transporting alpha)
- EYA1 (EYA transcriptional coactivator and phosphatase 1)
- FLNA (filamin A)
- HERC1 (HECT and RLD domain containing E3 ubiquitin protein ligase family member 1)
- TMEM94 (transmembrane protein 94)
- EBP (EBP cholestenol delta-isomerase)
- ASXL3 (ASXL transcriptional regulator 3)

Disease: Long neck
UMLS: C1839816
